# spermatogenic failure 35

Organism: Rattus norvegicus
Source: Rat Genome Database disease ontology annotations
Evidence codes: ISO sequence orthology

A spermatogenic failure characterized by multiple morphologic abnormalities of the flagella resulting in severely impaired sperm motility and infertility that has material basis in homozygous or compound heterozygous mutation in the QRICH2 gene on chromosome 17q25.1.

Genes annotated directly (1):
- Qrich2 (glutamine rich 2): ISO from OMIM; ISO from ClinVar PMID:25741868

Identifier: DOID:0111914
Synonyms: QRICH2-RELATED CONDITION; SPGF35
Parent terms: is a autosomal recessive disease; is a spermatogenic failure
